Phenotype: increased histone H3-K9 dimethylation during vegetative growth
Species: Schizosaccharomyces pombe
Database: PomBase single-locus phenotype annotations
Description: A cellular process phenotype observed in the vegetative growth phase of the life cycle in which dimethylation of lysine at position 9 of histone H3 occurs to a greater extent than normal.
Identifier: FYPO:0000873
Synonyms: increased histone H3 K9 dimethylation during vegetative growth; increased histone H3K9 dimethylation during vegetative growth; increased histone H3K9me2 during vegetative growth; increased histone lysine H3 K9 dimethylation during vegetative growth
Parent terms: is a abnormal histone H3-K9 dimethylation during vegetative growth; is a increased histone H3-K9 methylation during vegetative growth
Child terms with annotated genes: increased histone H3-K9 dimethylation at centromere during vegetative growth (14); increased histone H3-K9 dimethylation at telomere during vegetative growth (1); increased histone H3-K9 dimethylation at rDNA during vegetative growth (4); increased histone H3-K9 dimethylation at protein coding gene during vegetative growth (3); increased histone H3-K9 dimethylation at subtelomeric heterochromatin during vegetative growth (7); increased histone H3-K9 dimethylation at heterochromatin domain during vegetative growth (3); increased histone H3-K9 dimethylation at heterochromatin island during vegetative growth (5); increased histone H3-K9 dimethylation at silent mating-type cassette during vegetative growth (4); increased histone H3-K9 dimethylation at transposable element during vegetative growth (2)

Genes whose perturbation gives this phenotype (6):
- clr4 (histone lysine H3-K9 methyltransferase (Suv39) Clr4): clr4-F449Y (amino_acid_mutation, Not assayed or wild type, Chromatin immunoprecipitation experiment) PMID:28682306
- dbl2 (DNA recombination protein Dbl2): dbl2delta (deletion, Western blot assay) PMID:33511417
- epe1 (Jmjc domain-containing protein Epe1): epe1delta (deletion, Chromatin immunoprecipitation experiment) PMID:25774602
- lsd1 (histone demethylase SWIRM1): lsd1delta (deletion, Chromatin immunoprecipitation experiment) PMID:17440621
- mst2 (histone acetyltransferase Mst2): mst2delta (deletion, Chromatin immunoprecipitation experiment) PMID:25774602
- rpt4 (proteasome regulatory subunit Rpt4): rpt4-1 (amino_acid_mutation, Not assayed or wild type, Chromatin immunoprecipitation experiment) PMID:29214404

Further genes annotated to more specific terms (18):
- cid14 (TRAMP complex poly(A) polymerase subunit Cid14)
- rrp6 (exosome 3'-5' exoribonuclease subunit Rrp6)
- alp13 (Clr6 histone deacetylase complex, chromodomain subunit Alp13/Eaf3)
- lnp1 (protein lunapark)
- tor2 (TORC1 serine/threonine protein kinase Tor2)
- lsd2 (histone demethylase SWIRM2)
- leo1 (RNA polymerase II-associated Paf1 complex protein Leo1)
- set1 (histone H3-K4 methyltransferase Set1)
- git3 (G-protein-coupled receptor Git3)
- clr6 (class 1 histone deacetylase Clr6)
- lid2 (Lid2 complex histone demethylase subunit Lid2)
- msc1 (Swr1 complex histone demethylase subunit Msc1)
- abo1 (ATPase histone chaperone Abo1)
- mlo3 (RNA-binding protein Mlo3)
- iec5 (Ino80 complex subunit Iec5)
- eri1 (double-strand siRNA ribonuclease Eri1)
- swi6 (heterochromatin (HP1) family chromodomain protein Swi6)
- tor1 (TORC2 serine/threonine protein kinase Tor1)
